microRNA set: Rab geranylgeranyltransferase activity (GO:0004663)
Species: Homo sapiens
Database: miEAA, GO Annotations indirect mature

microRNAs (8):
hsa-miR-1226-3p hsa-miR-16-5p hsa-miR-192-5p hsa-miR-193b-3p hsa-miR-215-5p hsa-miR-26b-5p hsa-miR-92a-3p hsa-miR-98-5p
